# cardiolipin metabolic process

Organism: Schizosaccharomyces pombe
Source: Gene Ontology annotations
Aspect: biological process
Evidence codes: TAS traceable author statement

The chemical reactions and pathways involving cardiolipin, 1,3-bis(3-phosphatidyl)glycerol.

Shown not to apply (2):
- cld1 (cardiolipin-specific phospholipase Cld1): involved in, TAS PMID:3011744
- the4 (acyl-coenzyme A thioesterase The4): involved in, TAS PMID:3011744

Further genes annotated to more specific terms (4):
crd1, gep4, pgs1, tam41

Identifier: GO:0032048
Synonyms: cardiolipin metabolism
Parent terms: is a phosphatidylglycerol metabolic process
Child terms with annotated genes: cardiolipin biosynthetic process (4)
